hsa-miR-3119
Homo sapiens, Harmonizome dataset TargetScan Predicted Nonconserved microRNA Targets

Link: http://www.targetscan.org/cgi-bin/targetscan/vert_70/targetscan.cgi?mirg=hsa-miR-3119
Set type: microRNA
Association: target gene-microRNA associations predicted using nonconserved miRNA seed sequences
Measurement: association by computational motif search

Genes (457):
IL31RA, CYP2R1, HSDL2, C15orf32, RAB6C, ASIC5, RAB6D, MVB12B, NUDT7, NXPE1, FAM25A, RHOBTB1, ZNF274, CD58, CORO1B, CTNNB1, IL6ST, DCP2, FAU, SLC4A9, COL4A5, CLEC12A, CEACAM6, VEPH1, ZC2HC1A,
CYP27C1, GRIP1, RBM11, STAT1, CEACAM7, LAMB3, SGPP1, PCSK5, ZIC1, DRD1, GORAB, CEPT1, SLC35G3, CCDC85C, TRA2B, ADAM2, GNA14, ZNF138, EIF2B2, GBE1, NTRK2, KLRK1, KLRC4-KLRK1, ENPP3, NARS1,
OPRM1, TEX9, ZNF681, ZNF568, HMGB2, CYP51A1, MASP2, APOBEC3D, SLC15A5, RIC1, CAMKK1, C6orf141, FNBP1L, ARMS2, KATNBL1, MPZL2, TIGAR, ACKR4, CTTNBP2, USH2A, DYNC2H1, DYNC2LI1, NIBAN1, TFAP2A, ARSB,
IQCH, LANCL2, TMEM71, ETV7, NWD2, PTGDR, RUFY3, NOL4, HLTF, MARVELD1, MED12L, PTGER1, SNRPF, MAML2, ZNF596, GNAI1, CFAP46, SIPA1, CNGB3, C7orf57, STAU2, DSG1, GJC3, RLIM, FKBP11,
VWA5B1, NUDT13, SYNPO2, S1PR3, MMGT1, ECHDC3, ERI2, TBC1D2B, BAZ2A, ZFP69, ZNF569, CLEC2B, ZNF35, DCSTAMP, MAP4K5, SLC2A6, AK8, TBX6, DNAJC27, MEIG1, HAUS1, ZNF718, TESPA1, ASB14, SIRPB1,
AP4S1, ZFR2, RELN, MFHAS1, OAZ1, RFFL, ST6GALNAC2, RWDD3, PAX5, NAALAD2, ABCA12, DCLRE1C, MRFAP1L1, TRIOBP, MIMS2, ZNF705A, ZNF488, DNAJC5B, AARSD1, H2BC18, SEPTIN8, PDZRN4, LINC02875, PCF11, TWSG1,
PYCARD, HOXA1, PODXL, PPP1R2, ENTR1, ZNF92, ZNF20, TMEM74, MYEF2, CXCL14, UBE2H, IL13RA1, NBEA, GLRA3, CLDN3, GALNT3, ZNF705D, SCIN, LGALSL, RASSF5, ZNF43, DENND4C, ID4, FAM110B, NDRG4,
SLFN11, RAPH1, TMEM42, EIF3M, MAGEH1, CDC5L, OXNAD1, ITSN1, WNT6, CAV2, AQP4, SELENOK, WFIKKN2, SLITRK5, CASD1, ITGAX, PPIE, LINC03042, LNX1, LRFN5, POC1B-GALNT4, SLC20A1, MYO9A, THEMIS, ZNF214,
UBE2W, CDC42EP4, HTR2A, SFTPB, NAIP, CCNG1, NELFCD, ZNF140, ECPAS, SPATA3, ADD1, GALNT4, PCYOX1L, ZNF100, NOMO1, HP1BP3, TENT5A, CKS1B, LOC100505478, NOMO3, LAMP1, NOMO2, ATG5, AKIRIN1, RAB2A,
SIM2, PERP, SLC52A1, C1orf115, SLC26A4, EGFR, ABHD17C, DNAJB7, F8A1, ARHGEF10, DFFA, FPR1, ABCG8, SLFN13, KCNA7, MTRNR2L4, RASSF6, ENO1, HSFY1, HSFY2, MYO1D, RCN3, RAB27A, SRD5A2, POLM,
FTSJ1, EARS2, SNRPD1, CD300LD-AS1, SOX30, C10orf105, BLOC1S5, MACF1, RRM2B, FBXL22, ZNF607, IGFBP5, NUDT6, ZNF283, ZNF107, CHMP4B, ANLN, PLIN5, PHOX2B, EHD4, IFT20, WIPF1, CMTM2, IFNLR1, DCAF12L2,
TRIM9, EPHA3, SGO2, ABCA5, BAGE, FCRLA, PRKAA1, CDH19, MLX, FKBP2, CRHBP, ANKRD33B, ZFHX3, NDUFB7, DNAJC15, MBD5, ZMAT1, SHROOM4, LYPLAL1, IPO11, UGDH, ADRB1, SCAMP1, GCSAM, MAGI3,
CCP110, WDSUB1, BRCC3, TRIM54, PPM1N, INKA1, GJB2, ZNF714, ZFTA, KCNE3, TREML2, IER5L, SRP19, DDX6, DEGS1, NAP1L1, ZNF365, ZNF829, ALDH6A1, LIN54, PGLS, TCF7, GNG7, TPRG1L, ZFP91,
NOS1, DHX36, CATSPERT, DUT, XTBD1, POU3F1, CDCA5, MYO1B, WDR17, ACTN2, MYH7B, PDHA2, ABCB10, RNF113B, PDE1C, PRSS55, AWAT2, TBC1D9, GPN2, GASK1A, NIPSNAP3A, TLX1, CEP15, PKD1L1, ZNF708,
ABCG2, MDH2, NOC3L, KCTD5, ZCCHC2, ITGA1, TES, ZNF664, ATP6V1B1, DENND1B, ZNF143, TMOD4, RREB1, PLAC4, ACTN3, TGFBR3, ZNF682, ST6GALNAC3, ZNF629, ZNF254, MCEE, GINS2, SH2B2, DISC1, RIGI,
PDCD4, NKAIN3, ADAMTS19, FBXO33, IRF8, NEXMIF, TMEM212, STRBP, ZMYND19, ME3, ASB6, CBR4, CAAP1, GCH1, ZNF559-ZNF177, ESCO2, IPO7, KIF15, HSP90AA1, CLCN3, DONSON, MTCL1, EI24, ZAR1, CWC25,
EMC8, SHC4, APAF1, LYSMD2, CD46, GNAO1, ZNF277, VIP, ZRANB1, ANKRD34C, EGR1, KLF11, ZNF180, IFRD1, TIPE1, BTAF1, GCOM1, POLR2M, ACTC1, TMEM242, CCDC91, CDK2, CTSO, BMP3, ZNF626,
STX3, ITPRID2, EPS15, C1QL3, AK3, PNPO, TRIP13, TBX18, GGH, ITGA6, REXO1L1P, SHISA6, SLC24A2, CDH6, EDN3, SLC25A24, USP11, UGT2B28, SMC1A, CGGBP1, IL38, LOC554223, MLF1, KCNA1, SNX20,
ATAD2, DHFR, ZNF69, MIR1915HG, ZNF430, B3GALNT1, MPHOSPH8
